Disease: spondyloarthropathy
Species: Mus musculus
Database: Alliance of Genome Resources disease annotations
Description: Heterogeneous group of arthritic diseases sharing clinical and radiologic features. They are associated with the HLA-B27 ANTIGEN and some with a triggering infection. Most involve the axial joints in the SPINE, particularly the SACROILIAC JOINT, but can also involve asymmetric peripheral joints. Subsets include ANKYLOSING SPONDYLITIS; REACTIVE ARTHRITIS; PSORIATIC ARTHRITIS; and others.
Identifier: DOID:1123
Synonyms: spondarthropathy; spondylarthrosis; spondyloarthropathies
Parent terms: is a arthropathy
Child terms with annotated genes: reactive arthritis (20); spondylitis (46); psoriatic arthritis (15)
Evidence codes: IEA electronic annotation; TAS traceable author statement

Associated genes (21):
- B2m (beta-2 microglobulin): implicated via orthology, IEA based on B2M (Hsa)
- Col2a1 (collagen, type II, alpha 1): implicated via orthology, IEA based on COL2A1 (Hsa)
- Enpp1 (ectonucleotide pyrophosphatase/phosphodiesterase 1): implicated, TAS (Enpp1<ttw>) PMID:7344126
- H2-D1 (histocompatibility 2, D region locus 1): implicated via orthology, IEA based on HLA-B (Hsa)
- H2-K1 (histocompatibility 2, K1, K region): implicated via orthology, IEA based on HLA-B (Hsa)
- H2-L (histocompatibility 2, D region locus L): implicated via orthology, IEA based on HLA-B (Hsa)
- H2-M10.1 (histocompatibility 2, M region locus 10.1): implicated via orthology, IEA based on HLA-B (Hsa)
- H2-M10.2 (histocompatibility 2, M region locus 10.2): implicated via orthology, IEA based on HLA-B (Hsa)
- H2-M10.4 (histocompatibility 2, M region locus 10.4): implicated via orthology, IEA based on HLA-B (Hsa)
- H2-M2 (histocompatibility 2, M region locus 2): implicated via orthology, IEA based on HLA-B (Hsa)
- H2-M3 (histocompatibility 2, M region locus 3): implicated via orthology, IEA based on HLA-B (Hsa)
- H2-Q1 (histocompatibility 2, Q region locus 1): implicated via orthology, IEA based on HLA-B (Hsa)
- H2-Q10 (histocompatibility 2, Q region locus 10): implicated via orthology, IEA based on HLA-B (Hsa)
- H2-Q2 (histocompatibility 2, Q region locus 2): implicated via orthology, IEA based on HLA-B (Hsa)
- H2-Q4 (histocompatibility 2, Q region locus 4): implicated via orthology, IEA based on HLA-B (Hsa)
- H2-Q6 (histocompatibility 2, Q region locus 6): implicated via orthology, IEA based on HLA-B (Hsa)
- H2-Q7 (histocompatibility 2, Q region locus 7): implicated via orthology, IEA based on HLA-B (Hsa)
- H2-Q8 (histocompatibility 2, Q region locus 8): implicated via orthology, IEA based on HLA-B (Hsa)
- H2-T23 (histocompatibility 2, T region locus 23): implicated via orthology, IEA based on HLA-B (Hsa)
- Il6 (interleukin 6): marker via orthology, IEA based on IL6 (Hsa)
- Tnf (tumor necrosis factor): implicated, TAS (Tnf<tm2Gkl>) PMID:29618659

Further genes annotated to more specific terms (40):
Ace, Adipoq, Ano6, Aspn, Ccl4, Ccr2, Crp, Cyp1a1, Fcgr4, H2-Aa, H2-Ab1, H2-Eb1, H2-Eb2, Igfbp3, Il13, Il17a, Il23r, Irak1, Jak2, Kdm5a, Lta, Mmp1a, Mmp1b, Mmp3, Mthfr,
Pecam1, Pgf, Psmb9, Ptger4, Ptpn22, Sod2, Stat3, Stat4, Tap1, Tap2, Thbd, Tlr4, Tlr5, Tnfrsf1b, Vip
